Cell type: cervical dorsal root ganglion Endothelin 1 neuron, peripheral nervous system
Species: Homo sapiens
Database: Human Reference Atlas ASCT+B tables
Located in: Cervical dorsal root ganglion
Organ: peripheral nervous system
References: Giaid (1989) https://doi.org/10.1073/pnas.86.19.7634; https://doi.org/10.1073/pnas.86.19.7634; Haberberger (2019) https://doi.org/10.3389/fncel.2019.00271; https://doi.org/10.3389/fncel.2019.002711

Protein markers (1):
- EDN1 (endothelin 1)
